Organism: Xenopus tropicalis
Source: Gene Ontology annotations
Aspect: biological process
Evidence codes: IMP mutant phenotype

Genes annotated directly (1):
- tcf3 (transcription factor 3): acts upstream of or within, IMP PMID:21828274

GO term: mesodermal cell fate commitment
The cell differentiation process that results in commitment of a cell to become part of the mesoderm.
Identifier: GO:0001710
Synonyms: mesoderm cell fate commitment
Parent terms: is a cell fate commitment involved in formation of primary germ layer; part of mesodermal cell differentiation
